Transcription factor: CUP9 (Cup9p)
Organism: Saccharomyces cerevisiae
Source: TFLink, small- and large-scale evidence

Targets (953):
NOP4, TPM2, TSC13, SLY41, PLP2, SKP1, PCL1, ENV9, RPB4, SRB6, VPS21, IMP2, MRPL24, RPI1, OAC1, RNT1, SVL3, RPS19B, NTH2, ACO1, RUB1, RPS18B, RPS0B, YTP1, PHS1,
PTH1, MET31, HXT16, LAM1, STE3, YRB1, CUZ1, ICE2, RTS1, PXR1, GUT1, ASC1, BOR1, RPS30A, RPL8A, SSN3, MIM1, RPA34, TIF11, RPS22B, KRI1, MRN1, STE18, RPL25, AIM7,
RRP8, MRPL32, RPL33B, URA1, TYR1, PMT3, GND1, ATP19, MDM10, RNR4, BAP2, SCP160, TIM8, SMF1, HMS2, VNX1, AHC2, DSE4, ACB1, MRPL37, PTR2, TUB1, POM33, DAP1, APS1,
SOP4, CCW14, TPT1, STT3, ENO2, FDH1, BPL1, SEC72, RET3, PYK2, PET111, FYV12, CTK3, AVT4, ORM1, YPI1, ERV15, RCF1, RAD55, OST6, RPL31A, EMC5, GAS2, COS12, GPX2,
SOL4, FRA1, SEC59, YIH1, KRR1, TKL1, EXG2, GIR2, GUT2, CAF40, TUB2, HNM1, TSR2, RPL20A, MET2, INN1, MIR1, CRT10, YKT6, RPL27B, ATP2, SKG3, SWF1, MF(ALPHA)2, SMF3,
LYS20, DNM1, NOP8, CIR1, MAK11, SDS22, RER2, SFM1, MON2, CAP1, JIP3, PHO91, TSR3, DMA2, GNA1, ABP140, SLA2, TMA16, ALG12, RIM101, SFB2, RPC25, GIS1, CAB1, FYV7,
RPL37B, ALB1, ALG9, LSM5, RPS19A, ERR3, SSY1, SSZ1, CHO1, SGA1, SLK19, SPR3, NFS1, ERG3, SMK1, RRT14, GRX3, ABP1, HXT3, HHF1, RPL19A, YAP6, RPL32, PSR1, AVT1,
UTH1, NRT1, BSC1, NSE5, SNL1, NCP1, GAA1, DAL5, PAR32, PET9, ERG26, YME1, MF(ALPHA)1, GAB1, TIR4, FCY1, URA3, SNX3, ARG5, STE6, OCT1, LYS4, RPL43A, MXR1, HNT3,
KRE6, NAM7, SNX4, YAR1, MDH2, GUS1, AVT6, SSE2, ADE17, LEU2, IMP4, HXT2, PRI2, RPL4A, RPS21A, MBR1, DED81, GPI15, TNA1, TIP1, MPP6, MEP3, PHO84, MAK3, ECM13,
TIF6, NIP7, SNF7, PRM1, SUR2, MRP17, RBL2, TRX2, CLN3, SPE2, LYS21, PER33, CUP1-1, CBC2, MSG5, RPL23B, ACS2, AIM25, ATP8, YSR3, RTC6, IRC8, CDS1, VAC17, RNR2,
MRPL50, ODC2, RPS1B, RTT102, CRH1, ATO3, ZPR1, QCR8, HER1, EGT2, PRY1, ARG1, PMT4, POP5, NOP53, TAO3, DIC1, SOR2, FIT2, FRE3, ELO3, UTP23, TYS1, ZUO1, TAT2,
TMN2, HES1, SVS1, AUR1, TEF4, MET14, CCT6, TWF1, ISF1, URM1, ADH3, PDB1, PBN1, RPS3, SAG1, PGK1, YNK1, DUR3, CPT1, PRY2, TOS1, RPL17B, RTT103, LSM3, SEC61,
YEF1, ECM30, MLF3, THG1, ORC6, RPS17A, RRP17, PMA1, CHO2, ENO1, RSB1, SOD1, NUP2, ADH2, YIF1, IMP2', DLD3, SOR1, RPL40B, ELF1, THI72, RSM19, RPC10, GET2, SPO21,
RPL11B, RPB10, CDC19, PIR3, RPL43B, ERG10, TFG2, FIP1, UTP11, LAS17, PDA1, RPS21B, RPS17B, SMD3, SDS23, HPT1, RPS26A, LPX1, CNS1, RDL2, ENA2, SMX2, ILV6, ATG9, TAP42,
PTM1, IES2, SCW4, HSP10, LSM4, STE23, ERR1, FLC1, EOS1, EMC4, RPP0, DAN4, DED1, TGL1, FRT1, GIP2, PAN5, RPL42A, ISD11, ERV46, RPS10A, FYV5, ESBP6, SUC2, ATP15,
MOD5, ENA5, COX12, MAK21, MSA1, RPL7B, RIM11, RPS31, TOA1, SPF1, DPL1, SED1, ADH5, SRV2, RPL19B, CHA4, RPL17A, GIP3, ATP18, RPS29B, NCR1, AAP1, SUN4, CSE4, GDT1,
OXA1, DPS1, MEK1, PRS5, PAA1, RRT12, MRPL38, MEP1, DSS4, MDM35, CSN9, GLO2, TDA4, TIP20, SOL2, BAR1, YKE2, SPC3, ARO7, SIM1, RAD53, IPT1, URA2, ADE16, RPS1A,
SAM2, COX7, MSC2, BUD21, RET2, UME1, VMA5, AGP2, PRE9, AKR1, FBA1, SFA1, ISU2, APT2, RPL41A, ERR2, BUD19, ADH1, SNT309, SAP30, PXA1, EFM6, NOT5, SEC17, YND1,
NPL3, ITR1, TPD3, ERG5, HXT15, GCD11, ATG27, PSF3, ILV1, RPL24A, RPS28B, IXR1, FAA1, LAS21, RPL22B, RPL26A, OST3, YRF1-4, THI7, CYT1, KEL1, HEK2, CTS1, RPL20B, SEC66,
CAX4, CCR4, TOM40, MRPS18, SRP40, VAM3, NAT4, GFD1, ATR1, RRP36, HRI1, PHO3, TEF1, CMD1, AIM34, ARG8, NUP120, GEX2, RPN1, GLY1, CYS3, RPN13, COX13, ROD1, RDI1,
FCF1, RPA12, SRP14, GPI2, DMA1, TOS6, ECM1, ALO1, ROM2, USO1, YSH1, UTR2, FRQ1, LAG1, MRPL27, FEX2, QRI5, TUB4, CLN2, SLG1, CCW12, ILV5, TOM7, VCX1, SFT1,
STE2, COX8, VPS3, PLB2, SSB2, LSM2, RPL35A, DSF1, CYS4, ALG8, SCD5, GON7, ENT1, BET5, ABF2, CAB5, JNM1, AVT7, MET17, FRS1, HHT1, CTR1, ADY3, CAM1, RPL41B,
PCI8, RPS27A, HEM1, TMS1, KES1, RAS2, INM2, RRD1, AIM46, YIA6, ALG7, THR4, FTR1, LYP1, TOM6, PGM2, AUS1, CNL1, HBS1, RPS12, CIS3, COQ2, HPF1, EMP70, POP6,
YEF3, YHC1, DOM34, BAT1, RPL33A, WSC3, RPL31B, RRP1, TAF10, ARL1, SEC21, HMRA1, CHZ1, RPS6B, ERC1, ALA1, RPS26B, CUP1-2, RPL4B, PAT1, NHP2, VAN1, PMT2, CBF2, SBH2,
CMP2, MDL2, RPS10B, IMD2, MRPL33, AXL2, OPT2, SPL2, RDS1, LYS9, SPC29, PTA1, RPS30B, MID1, STE24, RPL14A, CAF20, MBP1, SRP102, UBX2, PHO85, PGA2, PLB3, RPL34B, TAL1,
RPS25B, ELP6, DJP1, YPT6, MKT1, GUP1, PRR1, RPS20, RDL1, LSM6, ATP20, RPL29, MIP1, NAP1, YPS3, PIR1, RPL14B, DOC1, SPC2, SDO1, BUD22, AIM4, GDA1, TOP3, BCH1,
AAT2, MVD1, RSM27, GPI1, SUR7, CAJ1, LYS1, POR1, EXG1, RGM1, VMA7, SAD1, POP8, WSS1, THI74, CDC24, ARE1, VPS1, PXA2, IRC25, RMP1, ZRT3, RBD2, RSA3, RRG7,
POC4, RPL26B, ABM1, ERG9, STP3, PTK1, AGA1, LAC1, TIM12, RPL27A, NFU1, SSB1, COX14, YSC83, GAL11, UTP14, MID2, TAT1, VPS63, PAM16, RPS23A, RPL22A, URA4, SDH5, CUP9,
HXT12, TMA7, ECM3, ECM11, SPO13, ELA1, ASI1, SPC105, TDH2, RIB4, VBA1, ARL3, TIM11, ERG4, PGA3, VPH2, PMP1, GAS3, WSC2, TDA7, CHS7, RPB9, TRI1, RPS23B, SYG1,
DCP1, POL3, BUD28, RPS22A, HTA2, MMS2, TIF35, SUI1, MRPL31, NOP10, SSP120, BGL2, SRP21, BUD27, MRPS17, DUT1, RPP1A, IGO1, SPS100, ELO1, COX17, GIS2, TRM10, KGD1, HMLALPHA1,
HOS3, NOP15, VPH1, ACO2, BCY1, VMA9, GPI13, RPS29A, CTI6, YHB1, YSY6, RDR1, CCW22, TIM13, RPS13, DSE2, BUL1, MPC1, LSM7, FEX1, SCW11, SMT3, TGL5, PFF1, FRE5,
MRX7, TMN3, ASN2, AGA2, RPL38, YBT1, RSN1, MIC12, NSE1, COP1, MIC19, KRE1, RPE1, MATALPHA1, FUN26, NRD1, EBP2, HSP150, SWS2, HXT11, RKM4, KAR1, ZEO1, RPS18A, NAT5,
SIR2, MRP10, LOC1, MCK1, LTV1, MRP8, TOK1, GAS1, PCM1, ATX1, MET30, UBC7, RPS11A, MFA1, RNR3, FUM1, FAF1, GSH1, RIM1, SFP1, HOM2, ALT1, RPS24B, ESF1, BNA4,
EFT1, PIN3, ALG6, GAC1, HTA1, IMD3, SLH1, MRPL39, TDH1, GRX8, SPT4, FRE8, EPT1, RPL8B, CTP1, GIC2, COF1, ATG20, CWC27, RRN9, PMA2, SSM4, THR1, EAR1, GLT1,
PFK2, AVT3, YKE4, SRL1, PGI1, TRM5, RPL23A, FCY2, RPL30, PMT6, ERG13, MNS1, SSS1, MNN2, RPL36A, LEU1, PDC1, NOP16, CMC1, RPL35B, MRP21, PCS60, FLO5, TRX1, SRB4,
SCW10, MRPL4, TIM50, RPL36B, RRS1, GIM5, MIX23, EGD1, TY3A-G, SOK2, GUK1, GRX1, SNC2, HOL1, GAS5, POP7, ATP17, FCF2, MSA2, POR2, RSP5, TVP18, SMD2, MED11, SBP1,
NUP42, RPS6A, SND2, HOM3, RVS161, ALG3, FAS2, MRT4, MRPS16, RSM18, VRG4, RPL42B, NCB2, RPL24B, CIN4, HTB1, TIM10, USA1, MRPL44, SAH1, CPA1, RPL28, NTR2, RPS11B, SSH1,
FMP42, LRP1, MAK16, LTP1, VMA16, PDC5, RPL40A, RIB5, UBC9, ADE5, ECM7, CDC31, LSM12, RPN14, SHM2, UPS2, PHM6, HMS1, ADK2, RPS27B, RPS25A, MRPL6, WHI3, GPI16, IMD4,
HXT6, RPL37A, RCK2
